Gene set: hESC differentiated to anterior foregut, dataset: 5d8ad981c3633f3c9e4d2a8076a2c780
Species: Homo sapiens
Database: Enrichr library Enrichr Users Contributed Lists 2020
Set type: gene lists contributed by users
Resource: https://maayanlab.cloud/Enrichr

Genes (307):
ABCA4, ABCB1, ACTN3, ADAM28, ADAM33, ADAMTS17, ADAMTS5, ADAMTS9, ADRA1B, ADRB2, AIPL1, AKR1C1, AKR1C2, AKR1C3, AKR1C4, ALAS2, ALDH1A2, ANGPT2, ANKRD7, AOAH, APCDD1, APOA4, ARHGAP15, ARHGAP31, ASCL4,
ATP6V0D2, ATP6V1B1, BDNF, BIN2, BMPER, BOC, C1QL4, CA10, CA2, CA4, CACNA2D4, CAPSL, CASQ1, CBLN1, CCDC33, CCDC80, CD164L2, CD177, CD44, CD52, CDA, CDH15, CER1, CFH, CFHR1,
CFHR2, CGA, CHD5, CHST2, CHST4, CLDN10, CLIC6, CNTFR, CNTN1, CNTN6, CNTNAP4, COL13A1, COL24A1, COL5A2, COLEC12, CPZ, CRHBP, CRYBA1, CSF2RA, CTNNA2, CYP26A1, CYP26C1, CYSLTR2, DCHS2, DDIT4L,
DIO3OS, DISP1, DLL1, DMBX1, DPP4, DRD5, DUOXA1, DUSP6, EAF2, EDN1, EDN3, EGFLAM, EMX1, EPHA8, ETV4, ETV5, EVA1A, FABP7, FAM107A, FAM135B, FAM222A, FBN1, FEZF2, FGF10, FGF20,
FGF5, FGF8, FIBIN, FILIP1, FMO1, FOS, FOXC1, FOXI2, FOXI3, FRMD4B, FXYD5, GAS1, GFOD1, GGN, GGT1, GGT2P, GGT3P, GGTLC1, GGTLC2, GGTLC3, GJD2, GLI3, GMPR, GNA14, GPR55,
GPR85, GRHL3, GRIA3, GRIN3A, HAS2, HCN1, HCRTR2, HDAC9, HEY1, HEY2, HMCN1, HMX2, HMX3, HPD, HTR1A, HTR4, IGSF21, IKZF2, IL18, IL2RB, INSRR, IPCEF1, IRS4, ISM1, KAZALD1,
KCNA1, KCNA5, KCNB2, KCND2, KCNH5, KCNJ13, KCNJ5, KCNK13, KERA, KIAA0040, KLHDC8A, LAMA4, LAMC2, LEMD1, LGI1, LGI4, LHX8, LIM2, LMO1, LMO2, LOXL2, LRRC10B, LRRTM3, LSAMP, MAFB,
MAN1C1, MAOA, MIR100HG, MIR205HG, MORC1, MSLN, MUC15, MYO3B, MYO5A, MYOT, NAA30, NAV3, NCMAP, NDNF, NID2, NKX2-3, NKX2-5, NKX2-6, NKX3-1, NR3C2, NRN1L, NRXN2, NTRK3, NTS, OLFM1,
OLFML2B, OSBP2, OTOGL, OTX2, OTX2-AS1, PAMR1, PAX1, PCDH19, PCDH8, PCDHAC2, PCDHGC5, PCOLCE2, PCP4L1, PDE3A, PDE4B, PDE4D, PDYN, PGR, PI15, PITX1, PLCXD3, PODN, PPM1N, PPP1R14C, PRKCB,
PRPH, PTGER3, PTGS1, PTPRE, PTPRZ1, RALYL, RBFOX1, RDH12, RERG, RHAG, ROR1, RPRM, RUNDC3B, RUNX1, RXRG, RYR1, RYR2, SAMD11, SDK2, SEMA6D, SEZ6L, SFRP2, SGCD, SGCG, SGPP2,
SHD, SIX1, SIX2, SIX3, SLC38A4, SLC4A10, SLC6A17, SLC9A9, SLITRK3, SMTNL1, SOX3, SPARCL1, SPNS2, SPRED3, SPRY1, SPRY4, SSTR1, STAP1, STYK1, SUCNR1, SULF1, SUSD2, SV2B, SYT7, TBR1,
TFAP2A, TFCP2L1, TFPI2, TGFA, THRB, THSD4, TLL1, TLX1, TMEM132B, TMEM63C, TMOD1, TNFRSF11A, TRDN, TRIM38, TRIM6, TRPC3, TRPC5, TRPC6, TRPM3, UGT2A1, UNC5C, UTS2, VDR, VGLL2, VGLL3,
WNT4, WNT5A, WNT5B, WNT6, ZDHHC22, ZIC1, ZMAT4
